GO term: protein phosphatase 4 complex
Species: Rattus norvegicus
Database: Gene Ontology annotations
Description: A protein serine/threonine phosphatase complex formed by the catalytic subunit of protein phosphatase 4 plus one or more regulatory subunits.
Identifier: GO:0030289
Parent terms: is a protein serine/threonine phosphatase complex
Aspect: cellular component
Evidence codes: IBA biological aspect of ancestor; IEA electronic annotation; ISO sequence orthology

Genes annotated directly (9):
- Ppp4c (protein phosphatase 4, catalytic subunit): part of, ISO
- Ppp4r1 (protein phosphatase 4, regulatory subunit 1): part of, ISO
- Ppp4r2 (protein phosphatase 4, regulatory subunit 2): part of, IEA; IBA; ISO
- Ppp4r3a (protein phosphatase 4, regulatory subunit 3A): part of, IBA; IEA; ISO
- Ppp4r3b (protein phosphatase 4, regulatory subunit 3B): part of, IBA; IEA; ISO
- Ppp4r3c (protein phosphatase 4 regulatory subunit 3C): part of, IEA
- Ppp4r3cl1 (protein phosphatase 4 regulatory subunit 3C like 1): part of, IBA; IEA
- Ppp4r3cl2 (protein phosphatase 4 regulatory subunit 3C like 2): part of, IBA; IEA
- Ppp4r3cl3 (protein phosphatase 4 regulatory subunit 3C like 3): part of, IBA; IEA
